KLHL29 (Homo sapiens): relations recorded in curated interaction databases

KLHL29 interacts with AGO2 (BioGRID) [PMID 24778252]; CEP97 (BioGRID) [PMID 30404837]; DNAJB12 (BioGRID) [PMID 24778252]; GLUD1 (BioGRID) [PMID 24778252]; HNRNPL (BioGRID) [PMID 28611215]; HSP90AA1 (BioGRID) [PMID 22939624]; HSP90AB1 (IntAct) [PMID 22939624]; KBTBD6 (BioGRID) [PMID 24778252]; KBTBD7 (IntAct/BioGRID) [PMID 28514442, 33961781]; KBTBD8 (IntAct/BioGRID) [PMID 28514442, 33961781]; KLHL21 (IntAct/BioGRID) [PMID 24778252, 28514442, 33961781]; KLHL9 (BioGRID) [PMID 24778252, 33961781]; NPHP3 (IntAct/BioGRID) [PMID 28514442, 33961781]; NUDCD3 (IntAct/BioGRID) [PMID 25036637, 28514442, 33961781]; QPCTL (BioGRID) [PMID 24778252]; RIN1 (BioGRID) [PMID 33961781]; SFXN2 (BioGRID) [PMID 24778252]; SSR3 (BioGRID) [PMID 24778252]; STUB1 (BioGRID) [PMID 24778252]; TRIM25 (BioGRID) [PMID 29117863]; TRIM32 (BioGRID) [PMID 33961781]; ZBTB10 (IntAct/BioGRID) [PMID 28514442, 33961781]; ZBTB21 (BioGRID) [PMID 24778252]; ZBTB7C (BioGRID) [PMID 33961781]; ZNF232 (IntAct/BioGRID) [PMID 28514442].
KLHL29 is in a complex with CUL3 (IntAct) [PMID 14681455, 24959344, 29249570, 35580799]; RBX1 (IntAct) [PMID 14681455, 24959344, 29249570, 35580799].